GO term: type I site-specific deoxyribonuclease complex
Species: Pseudomonas aeruginosa PAO1
Database: Gene Ontology annotations
Description: A multisubunit complex composed of two copies of a restriction (R) subunit, two copies of a methylation (M) subunit, and one copy of a specificity (S) subunit. This complex recognizes specific short DNA sequences (through the S subunit), and binds to them. If the recognition site is hemimethylated, the complex acts as a methyltransferase which modifies the recognition site, using S-adenosylmethionine as the methyl donor. Only the M and S subunits are required for this reaction. If the complex binds to an unmethylated recognition site, then the complex translocates the DNA bidirectionally in an ATP-dependent manner. When the translocation is stalled by impact with another complex or unusual DNA structure, the enzyme functions as an endonuclease and cleavage of the DNA will occur, hundreds or thousands of base pairs away from the recognition site. These DNA restriction systems are used by bacteria to defend against phage and other foreign DNA that may enter a cell.
Identifier: GO:0019812
Synonyms: type I restriction enzyme complex
Parent terms: is a endodeoxyribonuclease complex; part of cytoplasm
Aspect: cellular component
Evidence codes: IBA biological aspect of ancestor

Genes annotated directly (1):
- PA2734 (hypothetical protein): part of, IBA
